Gene set: Rippling muscle disease
Species: Homo sapiens
Database: Enrichr library Rare Diseases AutoRIF ARCHS4 Predictions
Set type: genes associated with a disease
Resource: https://amp.pharm.mssm.edu/geneshot/

Genes (200):
MFN2, GYS1, LDB3, TCEA3, FXYD1, MYOZ3, PDLIM3, PDLIM5, TNNI1, MYOM1, COQ8A, MYH7, AGL, CKM, MYL11, NT5C1A, CAP2, PFKM, FYCO1, CLIC5, ANKRD23, SHISA4, HSPB8, ART1, USP13,
JPH2, SLN, YIPF7, SYNPO2L, TCAP, MYOT, KIF1C, RPL3L, KLHL31, PGM1, MSS51, DCAF6, CKMT2, STBD1, CALML6, MB, HRC, FHL1, VGLL2, TNNI2, SEMA6C, MYOZ1, BIN1, SVIL, TRIM54,
LMOD2, KIF13A, PPP1R3A, TMEM52, ENO3, DHRS7C, LRRC14B, CASQ1, CLCN1, KLHL40, SCN4A, SMCO1, MYBPC1, ASB2, PLPP7, XIRP2, MYO18A, PERM1, ACTN3, SMTNL2, XIRP1, PADI2, RP11-766F14.2, FBXO32, PPDPFL,
NEB, RTN2, DUSP13B, ADSS1, MYBPC2, CASQ2, OBSCN, TBX15, PRKACA, MYOM2, SRPK3, TNNT3, PTP4A3, OGDH, PYGM, SGCA, ATP2A1, MYPN, C10orf71, MYOZ2, PACSIN3, SETD7, WI2-1896O14.1, ASB11, RYR1,
COX6A2, TNNT1, UCP3, STYXL2, CMYA5, PEBP4, TACC2, SYPL2, SH3BGR, KBTBD12, JPH1, ACTA1, SGCG, ASB15, TMOD4, KLHL38, CAND2, PPP1R3C, CACNG1, MYH1, LRRC39, PDE4DIP, ABRA, TNNC1, TMEM38A,
PGAM2, APOBEC2, SRL, HJV, PRKAG3, SNTA1, DUSP29, CORO6, MYADML2, SMTNL1, MYF6, NRAP, SMYD1, PFKFB1, TRDN, MYL1, ALPK3, HHATL, LRRC2, HSPB7, HSPB6, MYH2, CAVIN4, STAC3, TXLNB,
ART3, NFE2L1, CH17-472G23.4, CA3, MYL3, UNC45B, FBXO40, ZBTB47, MYLK2, ANKRD2, SYNM, ACTN2, OPTN, CTNNA3, DES, FBP2, CSRP3, SYNPO, ASB10, FITM1, TTN, PROB1, CACNA1S, PHKA1, SPEG,
FHL3, AC013461.1, ATP2A2, EHBP1L1, LDHD, TPM2, CFL2, KLHL41, TNNC2, ADPRHL1, YBX3, SMPX, RPL7P3, TRIM63, AMPD1, HSPB2-C11orf52, MYO18B, RBM24, ASB5, MYOM3, SLC25A4, GPD1L, MAP4, KCNJ12, LRRC20
